# Transcription from mitochondrial promoters

Organism: Rattus norvegicus
Source: Reactome, Enrichment Map gene sets
Note: members projected from human orthologs

Genes (4):
Tfb2m Tfam Polrmt Mterf1

Identifier: R-RNO-75944.1
